tuberculoid leprosy
Caenorhabditis elegans, Alliance of Genome Resources disease annotations

A leprosy that results in one erythematous large plaque with well-defined borders that are elevated and that slope down into an atrophic center.

Identifier: DOID:1025
Synonyms: macular leprosies; Macular Leprosy; Neural Leprosies; Neural Leprosy; smooth leprosy; tuberculoid leprosies
Parent terms: is a Paucibacillary Leprosy
Evidence codes: IEA electronic annotation

Associated genes (2):
- haf-8 (HAlF transporter (PGP related)): implicated via orthology, IEA based on TAP2 (Hsa)
- haf-7 (HAlF transporter (PGP related)): implicated via orthology, IEA based on TAP2 (Hsa)
